Organism: Canis lupus familiaris
Source: Gene Ontology annotations
Aspect: molecular function
Evidence codes: IBA biological aspect of ancestor; IEA electronic annotation

Genes annotated directly (2):
- SARS1 (seryl-tRNA synthetase 1): enables, IEA
- SARS2 (seryl-tRNA synthetase 2, mitochondrial): enables, IEA; IBA

GO term: serine-tRNA ligase activity
Catalysis of the reaction: ATP + L-serine + tRNA(Ser) = AMP + diphosphate + L-seryl-tRNA(Ser). Also catalyzes the formation of L-seryl-tRNA(Sec) from tRNA(Sec), the special tRNA for selenocysteine.
Identifier: GO:0004828
Synonyms: seryl-tRNA synthetase activity
Parent terms: is a aminoacyl-tRNA ligase activity
